Organism: Homo sapiens
Source: DisGeNET, curated associations
Class: Disease or Syndrome

Associated genes (13):
- MECP2 (methyl-CpG binding protein 2): score 0.42; CTD; 1 papers
- MGME1 (mitochondrial genome maintenance exonuclease 1): score 0.41; CTD; 1 papers
- TBCD (tubulin folding cofactor D): score 0.40; CTD; 1 papers
- IGF1R (insulin like growth factor 1 receptor): score 0.31; CTD; 1 papers
- CACNA1S (calcium voltage-gated channel subunit alpha1 S): score 0.30; CTD; 1 papers
- MAPT (microtubule associated protein tau): score 0.30; CTD; 1 papers
- OPRM1 (opioid receptor mu 1): score 0.30; CTD; 1 papers
- PDYN (prodynorphin): score 0.30; CTD; 1 papers
- PLAT (plasminogen activator, tissue type): score 0.30; CTD; 1 papers
- TRH (thyrotropin releasing hormone): score 0.30; CTD; 2 papers
- SLC23A1 (solute carrier family 23 member 1): score 0.30; CTD; 1 papers
- FBLN5 (fibulin 5): score 0.30; CTD; 1 papers
- IFT80 (intraflagellar transport 80): score 0.30; CTD; 1 papers

Disease: Respiratory Failure
UMLS: C1145670
